Transcription factor: ESRRB (estrogen related receptor beta)
Species: Homo sapiens
Database: ChEA3 tissue library, muscle
Content: genes co-expressed with the factor in samples of this tissue

Co-expressed genes (300):
SLC2A4, IDH2, MFN2, OGDH, SDHA, LRRC47, ACO2, SLC25A4, AKAP1, DGLUCY, ACSS2, LDHD, CRY2, DCAF11, MIEF2, EEF1A2, CPT1B, SUOX, FITM1, UBE2D4, GOT1, SIRT5, PLPP7, PDK2, TMEM38A,
C22orf39, ALDH5A1, SLC25A12, GYS1, TRAK1, COX10, CS, ZNF710, C2orf68, GOT2, KCNA7, CNNM4, COQ8A, ANK1, NMNAT3, CYC1, KCNJ11, UBAC1, RPL3L, PTGES3L, GPT2, CRAT, PYGM, LRRC20, CAMK2A,
SLC25A11, PRKCQ, ALKBH5, HHATL, VWA7, DUSP28, ZNF672, SEMA6C, IPO13, NNT, COQ7, ADSS1, USP2, UQCRC2, P2RY2, TCAP, UQCC1, CHRNA10, AMIGO1, COQ10A, PRKN, DUSP26, ACHE, MYOZ3, ASB8,
ART1, PTP4A3, GPR157, APOBEC2, CHCHD3, TMEM143, ANKRD23, TMOD4, NDUFV1, PANK4, CKMT2, MTFR1L, FEM1A, BCKDHA, PARVB, ACADS, RILP, COQ9, MYADML2, PEBP4, CLIC5, GPD1L, TEF, HADH, VDAC3,
NEURL1, ALDH4A1, CAND2, ADHFE1, TRIM54, SAMM50, DIS3L, DUSP29, DENND4B, PROB1, DYRK1B, UQCRC1, POPDC3, ILRUN, ARHGEF10L, COQ6, PIP4K2B, DUSP3, MDH2, PGM1, NDUFA10, GPT, SIRT3, TADA2B, ASB10,
PRKAR2A, UBE2QL1, MAPK12, HJV, CAMK2B, PCCB, NDUFS2, PDHX, PLAAT1, DHTKD1, SLC25A42, KCNJ12, RILPL1, UQCRFS1, MYOZ1, PPP1R3F, DBNDD2, ATPAF1, ESRRA, PHKG1, SLC29A2, ZNF784, IL17D, TSPAN7, EPM2A,
KBTBD12, AP3S2, SCN2B, MYL2, PFKM, ZNF853, FAM47E-STBD1, PPP1R1A, ANKRD9, HADHB, PPM1J, CCDC28B, CLUH, IDH3B, TARS2, MVB12B, USP19, ST6GALNAC2, FBXL17, DNAJB5, HRC, STBD1, NGRN, COX5B, MAPT,
FXYD1, SHISA4, SEMA4D, FSD2, ALDH1L1, VPS4A, DCUN1D2, RNF157, GSTM4, NDUFB10, SMPX, SMCO1, FBXW4, MRPS18B, LRRC14B, CASQ1, KIF1C, KLHDC3, WDR62, ECH1, ECSIT, IMMT, ST3GAL3, RORC, FAHD2B,
MAOB, NTPCR, NDUFS1, MECR, FAM220A, GAMT, ATG4D, ENO3, KLHL38, TCEA3, TMEM52, NIPSNAP3B, BDH1, HAGH, NUDCD3, SRRD, CNKSR1, CORO6, ACAD8, KCNS3, GYG1, MARCHF2, NIPSNAP2, CBX7, NDRG2,
CACNG6, NOL3, PGAM2, SYPL2, SBK1, PERM1, SATB1, TRAPPC9, CAMK2G, RNF10, CACNG1, DUSP13B, ACAT1, DLAT, TFEB, TMEM201, ZNF76, DEXI, FAAH, ASB2, DNAJA3, CLYBL, RPP14, BAG1, RNF123,
GIMAP6, RET, MSRB2, TRIM7, HSDL2, SGCG, TRAP1, C11orf71, TACO1, CUTC, PFKFB1, ATP1A2, PACSIN3, THRA, SNTA1, MROH8, FOXO4, LDB3, CRYAB, MTARC2, RPUSD4, ACADVL, NDUFA9, CCDC69, JPH2,
AFG3L2, WI2-1896O14.1, PLA2G4F, RMND5B, SLC24A3, UCKL1, COX6A2, SCN1B, MB, TNNT1, FHL3, ORAI1, SYNPO, NATD1, PHYH, HIF1AN, ASB12, NDUFS8, CLCN4, TMLHE, DHRS7C, EEPD1, SRL, NLRX1, SETD3
